Organism: Homo sapiens
Source: ChEA3 tissue library, other lower GI
Content: genes co-expressed with the factor in samples of this tissue

Co-expressed genes (300):
ZNF512, AC068279.3, AF011889.5, NBPF1, KDM4E, RP11-295P9.13, RP11-453E17.3, RP11-23J9.7, CICP16, ENPP7P8, RP11-119D9.4, RPSAP41, RP11-723O4.3, TAS2R12P, RP11-62H7.3, RP11-15B24.5, PIK3R6, CSPG4P11, PARGP1, AC007326.1, RP11-250H24.2, RP11-55J15.2, ENPP7P4, OR2A1, RP11-495P10.10,
BMS1P2, RNY4P13, AC092835.2, PTCHD3P1, HAPSTR1, RPL23AP81, STRIP1, YTHDF3, NUP210P3, SUGT1P1, PCBP2, GPN1, DEFB109A, AC010547.9, UHRF2P1, RP11-551L14.8, RP11-144C15.1, RBBP4P2, AC007283.4, CHRNB2, ZBTB32, RP11-106M3.2, RP11-550I24.3, RP11-1280N14.3, ENPP7P2,
CTC-527H23.1, PCBP2P1, BEND3P3, HMGN2P28, CDRT15, RP11-248C1.3, RP11-141C7.2, RP11-885B4.2, AC010642.2, ULK4P1, DEFB109D, RP4-777O23.3, AC073464.7, PGBD4P3, OR5BK1P, AP1B1P1, RP11-50E11.2, RP11-576N17.3, ZNF705EP, SMIM35, RP11-403I13.4, FAM91A1, XXBAC-BPG181B23.6, RP11-303G3.6, RPS21P4,
MRPS6P2, LDHAL6B, SMURF2P1, DEFB109B, RP11-726G1.1, RP11-236F9.2, PRSS51, MAL2, SPTLC1P1, AC090958.5, RP11-128B16.5, RP11-403I13.9, ZP3RP, RPS9P1, CDH9, CTC-250P20.2, CCDC196, KIZ, IL36RN, RP11-756A22.7, RP11-433C9.3, RP11-141C7.5, RRN3P2, RP11-100G15.12, AC130709.1,
RP11-382B18.5, CEP164P1, SEC16B, GOLGA8M, FAM27B, CD99P1, AC213203.1, PFN1P4, RP11-69H7.2, CICP4, RP11-402G3.5, UBE2L4, TRGV4, UBE2Q2P6, RP11-392E22.5, RP11-12A20.13, NFATC3, PARG, LRRC77P, PTMAP4, OR52H2P, ADRB3, CD101, AC007875.2, FIGNL2,
RP11-478C6.2, RP11-848G14.2, TRGV3, SIGLEC17P, LILRP2, ESRRAP2, RP11-84A14.6, RP11-83J16.3, PKD1L3, AP002884.2, RP11-690I21.3, XKR7, RP3-465N24.5, FAM91A3P, BP-2171C21.2, AC007228.8, CTD-2547E10.6, DNMT3L, PFN1P6, MSH5-SAPCD1, CYP4F23P, GPR79P, TRGV1, RPL23AP1, NLRP3P1,
IFNWP19, PDZK1P1, RP11-15B24.3, BTG1P1, CRHBP, RP11-586K12.13, GS1-600G8.4, UBE2L2, RP11-123K3.4, RP11-146B14.1, TRBV27, HSFY2, VENTXP6, OR5BT1P, ZNF101P2, TMEM247, BMS1, RP11-697N18.3, OR2A42, AC096579.13, ST3GAL1P1, RP11-206L10.8, CPLX3, NBPF5P, OOSP1,
HCG27, RPL23AP18, RP5-1059H15.1, PFN1P3, HMGN2P47, RP11-262H14.11, ANTXRLP1, BMS1P7, RP11-23J9.6, ACKR5, SLC25A24P1, CH17-478G19.2, RBMY2TP, CEACAM20, FOXD3, AKR1C8, MGAT2, ENPP7P7, MOXD2P, RP11-157L3.6, AC025263.3, RBMY2EP, XX-FW81066F1.2, CTXN2, RP11-369J21.13,
MYADML2, ATXN3L, NBPF4, NBPF6, RP11-440I14.4, HMGN2P20, PPP1R2P1, AP005242.1, AC144568.4, FAM238A, FAM187B2P, BMS1P3, ALX3, RP13-210D15.9, ENPP7P3, RP11-741G21.1, PARP4P3, RP11-119J18.1, UOX, ANTXRL, IMPA1P1, TRGV2, CASP8AP2, NIPA2P1, API5P2,
SNX18P26, FAM25A, CCDC150P1, OR8T1P, RP11-274B21.12, SCAMP1, SLC6A21P, KRT89P, SULT1A3, RPL23AP11, RP11-474N8.9, FAM90A2P, CTD-2116N17.1, RP11-40F6.1, ZBTB45P1, TRBV11-1, BX004987.1, RP11-275F13.3, ZNF518A, SIGLEC6, RP11-1223D19.2, FADS2B, OR5BA1P, RP11-345F18.1, NBPF7P,
TRGV7, RP11-508N22.9, BMS1P21, DCP1A, RP11-419C5.2, VPS11, RP5-875O13.7, OR56B4, OR8B1P, RP11-481L19.3, CYP4F30P, CCDC179, RP11-481L19.2, SVIL2P, RP11-43F13.1, AC027682.1, HNRNPA1P7, RP5-937E21.8, PDXDC1, RP11-572F4.1, RP11-403F21.4, PDPK2P, CTC-295J13.3, CTD-2313N18.7, RP11-343C2.9,
RP11-58C22.1, PDPR, AC114737.3, RP1-172N19.1, MYH1, RP11-505K9.4, OR10Y1P, MT1CP, RP11-903H12.5, NUTM2D, ALPP, FAM74A3, TCAF2P1, HCG22, LMAN1L, RP11-12A20.11, TRGV5, MALL, GLUD1P6, RP11-574E24.3, NR2E3, ACTN3, ABCB1, RP11-536C10.20, FDPSP7

Transcription factor: ZNF337 (zinc finger protein 337)
